Disease: autosomal recessive congenital ichthyosis 10
Species: Homo sapiens
Database: GenCC gene-disease validity submissions
Identifier: MONDO:0014011

Genes (1):
- PNPLA1 (patatin like domain 1, omega-hydroxyceramide transacylase): moderate (autosomal recessive, Ambry Genetics); strong (autosomal recessive, Genomics England PanelApp); strong (autosomal recessive, Labcorp Genetics (formerly Invitae)) PMID:22246504 PMID:24344921; strong (autosomal recessive, G2P); 1 more
